Organism: Homo sapiens
Source: miEAA, NPInter mature

microRNAs (1):
- hsa-miR-186-3p

microRNA set: RBM28
